# 3-Oxodecanoyl-CoA

Organism: Homo sapiens
Source: Harmonizome dataset HMDB Metabolites of Enzymes
Set type: metabolite
Association: protein-metabolite associations by manual literature curation
Measurement: association by literature curation

An oxo-fatty acyl-CoA that results from the formal condensation of the thiol group of coenzyme A with the carboxylic acid group of 3-oxodecanoic acid. (Chemical Entities of Biological Interest Ontology, CHEBI_28528)

Genes (9):
- ACAA1 (acetyl-CoA acyltransferase 1)
- ACAA2 (acetyl-CoA acyltransferase 2)
- ECHS1 (enoyl-CoA hydratase, short chain 1)
- EHHADH (enoyl-CoA hydratase and 3-hydroxyacyl CoA dehydrogenase)
- HADH (hydroxyacyl-CoA dehydrogenase)
- HADHA (hydroxyacyl-CoA dehydrogenase trifunctional multienzyme complex subunit alpha)
- HADHB (hydroxyacyl-CoA dehydrogenase trifunctional multienzyme complex subunit beta)
- HSD17B10 (hydroxysteroid 17-beta dehydrogenase 10)
- HSD17B4 (hydroxysteroid 17-beta dehydrogenase 4)

Link: http://www.hmdb.ca/metabolites/HMDB03939
